Organism: Rattus norvegicus
Source: miEAA, GO Annotations indirect mature

microRNAs (6):
rno-miR-140-5p, rno-miR-138-5p, rno-miR-93-5p, rno-miR-200a-3p, rno-miR-34a-5p, rno-miR-9a-5p

microRNA set: deacetylase activity (GO:0019213)
